Set: MP:0005236 abnormal olfactory nerve morphology
Species: Mus musculus
Database: Enrichr library MGI Mammalian Phenotype 2017
Set type: genes associated with a phenotype

Genes (11):
- Zeb1 (zinc finger E-box binding homeobox 1)
- Cnga2 (cyclic nucleotide gated channel alpha 2)
- Zfp423 (zinc finger protein 423)
- Npc1 (NPC intracellular cholesterol transporter 1)
- Gli3 (GLI-Kruppel family member GLI3)
- Zic3 (zinc finger protein of the cerebellum 3)
- Ebf2 (early B cell factor 2)
- Cntn4 (contactin 4)
- Dlx5 (distal-less homeobox 5)
- Lgals1 (lectin, galactose binding, soluble 1)
- Klf7 (Kruppel-like transcription factor 7 (ubiquitous))
